Organism: Homo sapiens
Source: Harmonizome dataset COMPARTMENTS Curated Protein Localization Evidence Scores
Set type: cellular component
Association: protein-cellular component associations by integrating evidence from manual literature curation
Measurement: association by literature curation

Genes (18):
CBX1, DPPA3, TET3, CCNA2, TCL1A, AKAP8, TBP, NCAPD2, BLM, RAD50, EZH2, CENPF, HSF1, AURKA, EED, HNRNPL, RIF1, SLC2A1

Gene set: pronucleus
The nucleus of either the ovum or the spermatozoon following fertilization. Thus, in the fertilized ovum, there are two pronuclei, one originating from the ovum, the other from the spermatozoon that brought about fertilization; they approach each other, but do not fuse until just before the first cleavage, when each pronucleus loses its membrane to release its contents. (Gene Ontology, GO_0045120)
